positive regulation of natural killer cell mediated cytotoxicity directed against tumor cell target
Gallus gallus, Gene Ontology annotations

Any process that activates or increases the frequency, rate, or extent of natural killer cell mediated cytotoxicity directed against tumor cell target.

Identifier: GO:0002860
Synonyms: up regulation of natural killer cell mediated cytotoxicity directed against tumor cell target; up-regulation of natural killer cell mediated cytotoxicity directed against tumor cell target; upregulation of natural killer cell mediated cytotoxicity directed against tumor cell target
Parent terms: is a positive regulation of natural killer cell mediated immune response to tumor cell; is a regulation of natural killer cell mediated cytotoxicity directed against tumor cell target; is a positive regulation of natural killer cell mediated cytotoxicity
Regulates: positively regulates natural killer cell mediated cytotoxicity directed against tumor cell target
Aspect: biological process
Evidence codes: IBA biological aspect of ancestor; IEA electronic annotation

Genes annotated directly (3):
- CRTAM (cytotoxic and regulatory T-cell molecule): involved in, IBA; IEA
- IL12A (interleukin 12A): involved in, IEA
- IL12B (interleukin 12B): involved in, IEA
